Organism: Homo sapiens
Source: Probes & Drugs

Targets (4):
- F2 (coagulation factor II, thrombin): biochemical pActivity 4.39
- KMT2A (lysine methyltransferase 2A): biochemical pActivity 4.55
- MEN1 (menin 1): biochemical pActivity 4.55
- PSMD14 (proteasome 26S subunit, non-ATPase 14): biochemical pActivity 4.58

Compound: PD231366
